GSK429286A
Homo sapiens, DSigDB

Evidence: kinase inhibitor profiling, LINCS panel

Targets (15):
- STK38L (serine/threonine kinase 38 like): 12.0% of control activity at 10uM
- BLK (BLK proto-oncogene, Src family tyrosine kinase): 12.0% of control activity at 10uM
- JAK3 (Janus kinase 3): 3.2% of control activity at 10uM
- NUAK2 (NUAK family kinase 2): 6.0% of control activity at 10uM
- RET (ret proto-oncogene): 15.0% of control activity at 10uM
- JAK2 (Janus kinase 2): 12.0% of control activity at 10uM
- PRKACB (protein kinase cAMP-activated catalytic subunit beta): 6.4% of control activity at 10uM
- ROCK1 (Rho associated coiled-coil containing protein kinase 1): 0.3% of control activity at 10uM
- PRKAA1 (protein kinase AMP-activated catalytic subunit alpha 1): 13.0% of control activity at 10uM
- PRKACA (protein kinase cAMP-activated catalytic subunit alpha): 4.2% of control activity at 10uM
- PRKX (protein kinase cAMP-dependent X-linked catalytic subunit): 14.0% of control activity at 10uM
- LATS2 (large tumor suppressor kinase 2): 10.0% of control activity at 10uM
- ROCK2 (Rho associated coiled-coil containing protein kinase 2): 0.1% of control activity at 10uM
- BTK (Bruton tyrosine kinase): 14.0% of control activity at 10uM
- PRKG1 (protein kinase cGMP-dependent 1): 15.0% of control activity at 10uM
